retinitis pigmentosa 90
Xenopus laevis, Alliance of Genome Resources disease annotations

A retinitis pigmentosa characterized by onset in the first decade of life of night blindness that has material basis in homozygous or compound heterozygous mutation in the IDH3A gene on chromosome 15q25.1.

Identifier: DOID:0112147
Synonyms: IDH3A-RELATED CONDITION; RP90
Parent terms: is a autosomal recessive disease; is a retinitis pigmentosa
Evidence codes: IEA electronic annotation

Associated genes (2):
- idh3a.S (isocitrate dehydrogenase (NAD(+)) 3 alpha S homeolog): implicated via orthology, IEA based on IDH3A (Hsa)
- idh3a.L (isocitrate dehydrogenase (NAD(+)) 3 alpha L homeolog): implicated via orthology, IEA based on IDH3A (Hsa)
